regulation of meiotic nuclear division (GO:0040020)
Caenorhabditis elegans, WormEnrichr library GO Biological Process AutoRIF

Set type: genes linked to the term through PubMed papers that mention both

Genes (130):
mei-2, him-17, him-3, mes-6, goa-1, cgh-1, smc-5, lrr-1, tcc-1, ego-1, cdc-25.1, zyg-12, gld-2, air-2, mes-2, prom-1, syp-2, ekl-1, gld-1, spe-5, zyg-1, mbk-2, mus-81, mpk-1, gsp-2,
hecd-1, such-1, gld-4, spr-1, tra-2, smc-4, cdc-48.1, mes-4, ubc-18, meg-1, unc-75, oma-2, sgo-1, sep-1, fzy-1, sun-1, htp-3, cdc-48.2, cls-2, kin-18, rog-1, gfi-3, jhdm-1, egrh-1, fem-3,
rfl-1, drh-3, him-14, syp-3, puf-8, ksr-2, brc-1, rad-51, syp-1, atx-2, lab-1, egg-3, lig-4, msh-5, mei-1, egl-1, him-8, pgl-1, F46C5.9, fbf-1, gen-1, dsb-2, rec-8, him-6, ppfr-4,
wapl-1, sacy-1, dpy-27, cosa-1, pph-4.1, unc-116, smo-1, dpl-1, xnd-1, mes-3, sao-1, mel-28, dsb-1, ham-3, ccf-1, twk-1, dpy-28, cyb-3, lin-5, gsp-1, plk-1, gpr-1, lin-41, ulp-1, slx-1,
ppfr-1, cyb-1, gld-3, F15E6.3, cdc-25.3, plk-2, fog-2, mys-1, cids-2, spn-4, cul-3, ced-13, spo-11, lin-45, swsn-2.2, fbf-2, zyg-9, mel-26, cul-2, ccr-4, let-60, oma-1, spr-5, cye-1, xpf-1,
efl-1, cdk-1, sygl-1, ify-1, mix-1
